Gene list: BIRC5
Species: Homo sapiens
Database: Enrichr library BioPlex 2017
Set type: proteins that physically interact with the named protein or belong to its complex
Resource: http://bioplex.hms.harvard.edu/

Genes (21):
- CCDC102A (coiled-coil domain containing 102A)
- CDCA8 (cell division cycle associated 8)
- HBZ (hemoglobin subunit zeta)
- INCENP (inner centromere protein)
- LAMTOR4 (late endosomal/lysosomal adaptor, MAPK and MTOR activator 4)
- MED1 (mediator complex subunit 1)
- MED10 (mediator complex subunit 10)
- MED14 (mediator complex subunit 14)
- MED17 (mediator complex subunit 17)
- MED18 (mediator complex subunit 18)
- MED20 (mediator complex subunit 20)
- MED21 (mediator complex subunit 21)
- MED22 (mediator complex subunit 22)
- MED29 (mediator complex subunit 29)
- MED30 (mediator complex subunit 30)
- MED31 (mediator complex subunit 31)
- MED4 (mediator complex subunit 4)
- MED6 (mediator complex subunit 6)
- MED8 (mediator complex subunit 8)
- PYCARD (PYD and CARD domain containing)
- SSC5D (scavenger receptor cysteine rich family member with 5 domains)
